Organism: Gallus gallus
Source: miEAA, GO Annotations indirect mature

microRNAs (1):
gga-miR-221-3p

microRNA set: substrate-dependent cell migration (GO:0006929)
